# BT-20

Organism: Homo sapiens
Source: Harmonizome dataset Klijn et al., Nat. Biotechnol., 2015 Cell Line Gene Expression Profiles
Set type: cell line
Association: gene-cell line associations by differential expression of gene across cell lines
Measurement: gene expression by RNA-seq

Human, Caucasian, breast, carcinoma cell line. Morphology: epithelial-like; species: human, Caucasian female 74 years old; tissue: breast; tumor: carcinoma. (BRENDA Tissue and Enzyme Source Ontology, BTO_0001466)

High expression (1234):
CAPZA1, HSD17B1, PHKB, ATP6V0D1, GATB, C2orf69, ARHGAP10, ARFIP1, AP1G1, FAM174B, SNORD32A, ATXN1L, SF3B3, CYB561D1, CHML, CMTR2, ATG5, IST1, CHTF8, PSMD10, FGGY, GDE1, CHCHD2, GNAI3, TAF13,
KCTD18, LONP2, CENPN, GNAQ, PSMA5, UBE2A, STXBP3, DDX19B, SH3D19, TMEM167B, ZNF77, BPGM, GDAP2, FRK, ADAT1, RNF103-CHMP3, CLCC1, ATMIN, CCT6A, TMEM184C, ZNF484, ZNF19, CHMP3, LOC100506083, ZNF28,
MAN1A2, GRAMD2A, TNFSF13, PDSS2, SNX3, ZNF718, PPID, SMPD2, MYO1B, NCKAP1, CSDE1, UBA3, RNF114, ZNF468, AAK1, KARS1, TSPYL1, TMEM182, AUNIP, TMEM170A, DDX19A, COG4, YWHAB, TSLIG2, ITFG1,
ZNF613, RAD23B, C2orf15, USP10, SLC25A5, LRRC57, SP3, TRIM16, OLA1, RAD1, WWOX, RHOC, FGD5-AS1, PTPA, FIG4, TNFSF12-TNFSF13, WARS2, DNAJC21, PRMT9, SFXN1, SLC25A43, SRGAP2B, GRHL1, PPP4R2, MMGT1,
C5orf22, LINC00662, IL13RA1, AAGAB, LOC100507577, UEVLD, PSMB10, AHCYL1, KPNA1, HACD2, RFWD3, TRIM16L, ACKR2, SIAH1, PEX13, TRIM2, TFG, TAB2, CENPA, NDRG3, MRPS17, NKRF, ZNRF1, NQO1, TRIM33,
ZNF148, ADI1, BCAS2, ZNF823, LANCL2, GSS, ACYP2, CD164, ZNF888, NIF3L1, MARVELD3, ZNF695, COQ10B, ESYT2, FHIP1A, SHMT1, RIPOR1, HTATSF1, TMEM40, STEEP1, CCNB2, PRSS27, MOB1A, TYW1, ITGAE,
TGIF2-RAB5IF, LOC100506207, NUSAP1, SET, NRAS, SLC60A2, EIF4G2, DDX6, CDH3, ZNF812P, MOB4, DHRS2, ZBTB33, PSMD7, DAP, FTCD, HIPK1, SEC22B, STK38, GCSH, CENPL, ZC3H15, IFT70B, TRIM17, YWHAE,
SORT1, RAP2C, SUMO1, ZBED5, FOXO3, RCAN1, RPA1, ABHD8, SARS1, NIPSNAP2, MBTPS1, ELMO3, ZNF675, PEX11A, FTCDNL1, PHLPP2, PHAF1, GFOD2, C2CD2, TMEM203, ZNFX1, PSMA4, SLC15A2, ZNF765, LRBA,
TSEN34, SIKE1, EXOSC6, DONSON, VPS35, ZNF544, PRPS1, NBEAL1, CENPBD1P, FAM120AOS, PMS2P4, CDK19, MAIP1, TRIM68, USP39, METTL14, CAMK2G, ZNF702P, RBM7, STAG2, PLS3, GNG10, USP8, SUMO3, CCSAP,
SBDS, OSER1, C16orf46, ARPIN-AP3S2, HDGF, NUTF2, DCAF12, BRAF, NUP98, TPD52L1, ENOX2, ZNF845, OIP5, IFT70A, LOC100130746, TALDO1, CTTNBP2NL, PRKAA1, RTN4IP1, AP3S2, ZNF93, RAB5IF, KNSTRN, TPMT, TMEM9B,
DCLRE1B, STK4-DT, MCTS1, SDHC, SCRN3, CMC2, GAN, PLPP3, SLC25A26, ARMC2, PLRG1, ZNF571-AS1, SLC7A6, HEG1, SWI5, GTF3C4, PSMD5, YME1L1, SACK1D, CAMK2N1, PHKG1, HCG25, BRCC3, WWP2, RHBDL2,
ZNF350, SEC61G, QRSL1, AGFG1, STK26, SKP2, ZNF816, ZNF180, SUMO1P3, EXO1, ALDH8A1, CHP1, ANKRD13A, CENPU, CASP10, CBR3-AS1, NOL10, CHD3, PPP1CB, NT5C1B, VPS52, RBMX2, ATXN7, RSRC1, CAPN7,
NUP35, PDS5B, STAG3L4, USP43, RSBN1, GOLPH3, SPPL2A, STAU1, ZNF836, UTP4, CDC40, ACD, ZNF813, IDH1, PARD6A, IPO5P1, THAP9-AS1, ZBTB24, PTGFRN, NTN4, B4GALT5, TOR1A, TTF2, DNAJA2, MASTL,
LOC100507424, PRRG4, HPRT1, ATG3, MAN1B1-DT, C1GALT1C1, DCUN1D1, SULT1A2, CYLD, ATG4A, CEP70, TTC23, B4GALT1, AIF1L, RYBP, CCNB3, FLJ41757, NGRN, NAA50, MTX2, DNAJC25-GNG10, EMC3-AS1, GPSM2, LSM3, CBR3,
STK3, SULT2B1, ZMYM5, OAZ2, MCM3AP-AS1, MFSD6, TBC1D13, VAPA, ADAM10, ARL6IP5, CAPRIN1, MISFA, AKR1B1, PXMP4, ZDHHC20, ZUP1, CES2, PRMT2, NAE1, GTF2H1, SLC7A6OS, PFN4, SMG7, RWDD1, SLC35A5,
GLE1, MBD4, SNORA14B, CARD9, AMMECR1, CAST, ZNF506, GJA9, EFCAB14-AS1, QTMAN, ZNF304, AZIN1, TMEM144, PUM2, HMCES, YES1, NKAPP1, GTPBP8, DDX59, ZNF410, TXNL4B, VWA5A, SEC22A, NXT2, ZNF75D,
VPS26C, TP53, ABITRAM, NHLRC3, TGFBRAP1, MCUR1, MMADHC, CDC73, SLC5A4, EGFR, SLC25A14, SGO1, EIF5AL1, POLR2M, LOC100505942, QSER1, DLEU2, RBM18, SLC25A24, ARPIN, OSER1-DT, FLOT1, H2AC13, C3orf52, MAPK14,
ERMP1, COTL1, ZFAND6, LPP-AS2, THUMPD3, ADGRG4, CAPZA2, DYNC1LI2, CHRNA5, MPHOSPH6, ZNF165, YPEL5, ATP5PB, RAB31, PHEX, TMEM87A, B3GALNT2, TTC7A, PPP4R3B, MIR4775, GPN1, VPS36, CPNE1, FAM120A, CHMP1A,
AOX2P, TMF1, ZNF616, PRELID3B, NFE2L2, FBXO3, TP53TG5, RDH10, CIRSR, GFUS, ZNF701, SLC31A2, ZNF670-ZNF695, TAF1A-AS1, VAC14, SRD5A1, TAB3, DHRS3, SPG21, TGIF1, MAP3K2, MCM3AP, PHGDH, LNPK, THOC7,
TK2, WAC-AS1, DNAJC5, FERRY3, RAD51, RNF144B, PPCS, ACP7, RANBP10, ZNF268, RRP36, RNF6, ZNF160, TNS3, PREP, MBNL2, HACD1, XPO7, SPC25, ZNF35, CIB2, SCPEP1, ZNF23, SNX4, ELF3,
NME6, ITGB5, CAMK2N2, MAP2K1, CKAP2, ZBTB35, HDAC2, MAPDA, SULT1A1, KATNBL1P6, FH, SFT2D3, YBX3P1, POLE3, ZNRF2, UPK2, MSL3B, MAP3K20-AS1, TSC22D3, ZNF14, H3C10, RPSA2, AMD1, AKIP1, C4A,
LOC285074, RASGRF1, DCTN5, C4B_2, PSMB8, DTNB, RPE, LOC100506476, DNAJB6, LOC100128979, C4B, C9orf78, UBE3C, FHL2, SNORA71E, MIS12, UGP2, DTX3L, PSKH1, TRIP12, NFIA, FANCD2OS, ACTR1B, KMO, HIPK3,
VOPP1, PIK3R1, RPL39, NRN1L, FOXM1, LOC374443, GINS2, ATF2, LYPLA1, ANXA9, XIAP, MAP6D1, GABARAPL2, COPG2, SPTY2D1, NIP7, COA5, ACP1, TIGD7, SYT12, RALGAPB, MALINC1, SRPK1, TNKS2-DT, TWF1,
PPIL6, DTYMK, KIF5B, CFDP1, TMOD3, IQGAP1, NEK2, PLAAT4, LCLAT1, MAP3K14, ZNF320, SNAPC5, H2AJ, MIR4639, PKD2L2, TMEM140, OPN3, IREB2, NIT2, MORC4, NEURL1B, SNUPN, NEDD9, LOC100272217, LAMP2,
MTMR2, TMCC1, CCT5, KIF18A, MEAK7, H2BC17, SNX19, B4GALT4, ARHGAP11A, MIR4720, ZW10, ZNF525, BZW1, EIF2AK2, PITPNA-AS1, RAD18, FGD3, RAB12, SUMF2, SRGAP3, HSPH1, SOS1, IKZF2, LOC400099, TMED10P1,
TMEM18, TOR1AIP1, SOCS5, PP2D1, ZNF20, CETN2, PIK3CB, RNASEL, CDS1, BROX, SMYD2, ORC4, EIF3J-DT, PPP1R3D, ATF1, DHODH, VAC14-AS1, SF3B6, AK9, GPR107, DRAM2, CCDC127, CNNM4, LOC401052, SLA2,
CEPT1, PDP2, KIF23, ERVK3-1, MAP3K20, ZNF585A, C7orf25, RUMY2, TRIP4, C1QTNF6, FDX1, OSR2, HYKK, MGST1, NUDT15, PPP2R5A, INTS7, RMP64, ZNF780A, ZNF774, RIOX2, RTF2, ADIPOR1, UBE2G1, MON1B,
PPP3R1, PHF6, VAMP7, PDF, EPB41L1, SPATA31H1, FKBPL, MTM1, RPF2, LNX2, TNK1, ABI1, C5orf34, ZNF607, ZNF141, CASP8, PRC1-AS1, DHX38, CSE1L, AMPD1, DCAF6, SLC46A3, TEAD1, ACTR3, KIAA1958,
CUL4B, LOC493754, AKAP10, CUL2, ZNF567, RAP1A, LOC100506286, RARRES1, UBL4A, ZNF564, NKIRAS1, RABGEF1, PARD3, BRIX1, HACL1, MAGI3, RAB10, CCDC32, MOV10, HDHD3, ZFP1, PADI2, SNORA23, USP46-DT, CKS1B,
CKLF-CMTM1, BORA, TMEM127, ZNF436, CD46, DRC12, PHF20, ZNF614, AKTIP, EED, CKLF, TBC1D1, NOTCH2, CRYBG3, HOMER1, USP5, ZNF155, PPIP5K1, CTCF, TRNAU1AP, TBC1D23, CNOT4, PRIMPOL, UBE2E3, SRP9,
ZBTB6, DMAC2L, TMEM131L, PRDM10-DT, HPS5, SCYL2, UBL3, COG8, HSBP1, CMC4, ZNF480, C1orf53, SNORD62B, ARPC4, ORMDL1, PUS10, COP1, CGRRF1, ZNF615, DDX20, WDR44, ZNF778, AIDA, TFAP2C, ALDH3B2,
EIPR1, BNIP1, EI24, MCEE, EFNA4, ORC2, ABAT, GTF3C6, WDR47, ZNF624, BTBD10, CPEB4, SUCLG2, MAPRE1, PAX6, PIGC, MAP3K14-AS1, NRAV, HOMER3, PARP6, ALDH3A2, ZBTB21, TRIM34, ACBD5, NDUFB3,
TRAF3IP2, MYCL, ZNF610, TMOD1, TTC19, LOC100129034, MTMR12, ZNF799, CYB5R1, HAT1, FHDC1, G6PD, PSMD6, SMIM7, KCNE2, OSBPL11, CASP3, HTT, TRMT61B, LOC654841, NCOA3, SLC25A5-AS1, LOC100129534, STAM, VLDLR,
UQCRBP1, ZER1, AMOT, GBP1, PBLD, ST7L, GTF2E1, IFT52, CREBL2, BABAM1, SDC4, ZFP64, NOB1, UBE2F, RAB11A, RNF111, CIMIP2A, SAE1, ILRUN, MARCKS, NFATC3, C11orf58, ESRP2, H2AC17, AVEN,
TTC23L, TMEM38B, RNF141, KPNA4, IFNAR1, CRSP8P, CIDECP1, AQR, EXOC3L1, MOCS3, TRIM32, TTF1, MARCHF7, GALNS, PRKAR2A-AS1, CD58, CCNYL1, KATNBL1, NETO2, PSME4, PTAFR, DDX47, SETD7, RNF11, PSCA,
SLC48A1, TSN, GSK3B, TMEM87B, ZBTB41, ARL5A, FAM217B, PSMD14, CD24, TVP23B, AFG1L, PRDX6, NDEL1, TMCO4, SLC35F5, ZNF57, SKIC8, TINCR, RIT1, MIR4426, URI1, KIF4B, NT5DC1, LOC100131262, ZNF461,
TBC1D22B, TYW5, ZNF12, BARD1, MTSS2, MAP2K4, PARP9, ZNF473, EPC2, ZNF449, RAB5A, ATP5PO, WDR3, TBCEL, MFF, PTPN4, SPG11, PPIL3, PGM2, FBLN1, ZNF442, ARFGEF2, ICMT-DT, MYLIP, ZNF578,
NKAP, CCDC91, LINC01547, CD22, H2BC15, POU5F1, TRMT10C, ZNF226, MIR1915HG, TPI1, TBK1, CARD6, LGALS8-AS1, C9orf43, CSTF1, SPAG17, LRRC23, LOC100507217, COQ2, METTL4, CC2D2B, REXO2, MLYCD, LRRC75B, RAD51AP1,
CNOT6, CCT4, LHX4, DSTNP2, PLEKHA3, STRN, PPP6C, TIGD2, HYCC2, PIERCE1, NRIP1, GLG1, SPDYA, F11R, ZDHHC9, SKA3, SHCBP1, H2BC13, ZNF200, MRPL36, PSPH, SLC50A1, LOC100287290, MAN1B1, IPMK,
GPHRA, AURKA, H4C16, RBMS1, ZNF223, LMBRD2, INTS6, PCDHB14, RHOV, KASH5, ST3GAL1, ZNF217, TOB2P1, UMPS, APOBEC3A, SAMD12, CDH1, NEBL, ME1, TSPAN17, CDCA3, UBE2C, APOL4, ARPC4-TTLL3, ROPN1L,
MYBL2, DMTN, DCLRE1C, HIF1A, FBXO28, ASCC3, SPOPL, PRMT7, ATP1A1, ZDHHC7, ZSCAN12P1, PRC1, RNPEPL1, ZNF625-ZNF20, ACOT8, GLT8D2, MIR943, ZNF136, TRUB2, ACTR2, ALG2, ZNF761, FBXO27, SOD1, MYL12B,
TREX2, LCMT2, ZNF426, HIF1A-AS2, RASL11A, LRRC8D, LRIG2, PRKCD, UBB, PDZK1, GPR39, NAPG, COMMD2, CFAP210, PARD6B, BMPR2, CD101, TMEM126B, AFTPH, BCAR1, GGPS1, RAB20, CEP57L1, LIN7C, SMPD3,
NFYB, CYB5B, PSRC1, FANCD2, PARN, RHEB, VAPB, HTATIP2, RPRD1B, RBM47, FSIP1, GPATCH2, NUP88, DENND4C, LOC100508782, PLD2, AMMECR1L, SGPL1, ZNF274, ZNF770, DCTN1-AS1, PARVA, RANBP9, NIPBL, TMEM248,
PDCL, SRGAP2, PSMB7, ISY1-RAB43, GALNT6, NUDT3, ATP6V1A, APOL6, SLC35B3, PROM2, RNF4, ANXA2P2, INTS14, PIAS1, LOC341056, RCAN3, ZNF713, RNASEH1-DT, MAP3K13, EFNA1, GTF2IRD1P1, IRAG1, CUL5, NUB1, FAIM,
UBAP1, TRIM6-TRIM34, ZNF669, OSBPL2, NELFE, H2BC20P, SNAP47, MED27, LIMCH1, ZNF260, RNF103, HEBP2, LOC646719, ZNF681, USP6, SLC9A8, PRDM10, PARP11, AGPS, TEX10, CCDC6, DNAJC28, USP28, ZNF880, COMMD7,
RAB3GAP1, FBXO4, LOC100505666, TXNDC9, HNRNPA3P1, ZNF816-ZNF321P, OARD1, TRMT2B, PKP2, ZBED8, FBXL22, MINDY2, NUP43, AK8, ASB14, GOLPH3L, ZNF100, PIK3R3, COPS2, EPC1, YTHDF1, DTWD2, MEIS2, UBASH3B, VSIG10L,
WDR76, ZFP30, LAMTOR5, ATF6, KCTD3, MPZL3, WDR70, ALG13, EID3, MRPS10, TIMM8B, LY6E, DPP8, EAF1, PAFAH1B2, ZNF433, SLC5A6, ADAM17, LOC644762, SUMF1, N4BP1, TMEM183BP, PRKAR2B, CTNNBL1, GID8,
TLK1, TOMM34, HSPA14, APEH, RDX, NAIF1, SKIDA1, TRIM38, CCDC183-AS1, GCLM, GRAMD1C, GRK6, INIP, IPPK, PSMB9, GMPS, USP50, GLO1, DPH7, RAB22A, FBXW7, ABHD10, NADK2, LOC728323, USP40,
LOC100128164, TUFT1, LOC642236, IFT46, VBP1, SYBU, UFM1, ATP6V0E1, C4orf46, PITPNA, UBE2D4, DESI2, LOC440600, DNAJC25, MYL5, RASSF2, H2BC18, MIR4657, WEE1, NR6A1, HEXA-AS1, TIMMDC1, RAB18, KPNA3, IQCB1,
XRCC6, TTPAL, TBL1XR1, EIF2AK1, HDLBP, MTHFSD, MORF4L1, MED22, CMSS1

Low expression (374):
TMEM218, UNC119, STAB1, SNORD104, RNASEH2B, CEP290, ATG16L2, GEMIN2P2, TRAK1, NT5DC2, SH2B1, IFI27L1, ZNF337, SPRN, EVA1B, NXF1, DDX51, PLD3, PPRC1, TSPAN3, DNAJC18, TEPSIN, DMTF1, HYAL1, ZDHHC17,
CCDC28B, STARD4-AS1, CHUK, LOC100505951, PVRIG, TRIM28, HNRNPA1, FRA10AC1, NAP1L1, BDNF-AS, TMEM259, DHRS7B, TUBGCP2, CD320, MNMIP1, NAALAD2, OCLM, ENTPD6, ESD, CORO7-PAM16, KRR1, PDCD11, POMT1, IGHMBP2, GPC2,
B3GAT3, FBXO36, METTL3, PRORSD1P, NOMO2, PPP1R12A, ARHGEF1, GGA3, TLCD5, SPATA25, MBD6, CRYGS, ATXN2L, PRKCSH, SAFB2, CCNL2, NPR2, ZFYVE27, KLHDC8B, KLC1, TOP3B, SNORA48, HSD17B4, CUEDC2, TIAL1,
POLL, UBE2M, MMS19, ARHGAP33, LDB1, SLC27A3, HLA-L, FNDC5, LOC100506804, GRIN3A, OGA, TSC2, ABHD14A, EIF3A, DDX42, ESYT1, UBAP1L, CACNB1, CENPBD2P, TRAF5, PYGB, ACADS, DMAP1, AKAP8L, MMP11,
CLASRP, NCLN, PROCA1, SNORA64, METTL25, AGPAT4, GIGYF1, ATP13A1, STAG3, ABCC1, LUC7L, TMEM161A, POLM, ZNF76, GLIPR1, ASAH2B, LOC100131691, ANO8, CLCN6, HNRNPA0, SEMA4G, TFAP2E, RBCK1, PNISR, TRMT2A,
ZBTB17, INPPL1, FP6628, CSNK1D, MTG1, CST3, SRP54-AS1, FBRSL1, SNORC, ZNF513, OGT, RSAD1, PABPC1L, GBA2, RGS5, SNORA21, ANP32A-IT1, SNORD87, SMG1P2, RECQL5, PHLDB3, KCNIP2, DTX2P1-UPK3BP1-PMS2P11, PPAN, PSMG4,
HGS, CROCC, LSM11, BTAF1, L3MBTL1, POLRMT, KMT2D, SFSWAP, SEPTIN11, BLMH, CORO7, NUDT19, FAM219A, MT-TS2, BTN2A2, ENGASE, DNAH6, LOC100288123, MIR1914, PABPN1, RRP12, HMGXB3, SCARB1, MAPK8IP3, PKD1,
DNM1P35, SRSF5, ILF3, SNORD101, ATE1OSP, ZC3H10, E4F1, LOC100129216, TCERG1, WASH7P, SLC25A6, BCL2L2-PABPN1, CHIC1, NICN1, EP400, CXXC1, UBE2O, CCDC14, PM20D2, TMEM198B, LOC100288162, HEXD, THRA, ZNF587, MEN1,
PLA2G4B, SBF1, PPAN-P2RY11, CCDC39, MZF1, SRRM2, SNORD31, FGF18, PI4KAP2, EFHC1, LENG8, LOC100289511, DCDC2B, MED24, TMCO6, PFKM, ECHDC1, ZDHHC13, ARHGDIA, ZCCHC3, TRIM35, NOLC1, NCR3LG1, SCCPDH, SYVN1,
ATP6V0B, ZC3HAV1L, DUSP7, MMP19, GBF1, LOC100505620, BEND3P3, FAHD2A, FAM229A, REXO1, TECPR1, SNHG12, MIR17HG, SNORD119, NDUFB8, CROCCP3, BTRC, SLC7A5P2, PIM2, SNORA57, LRRC34, COLQ, FBF1, IGFALS, SLC38A10,
SF3B2, KCNJ5-AS1, SLC25A28, RBM19, NPPA-AS1, GRK3, ZNF783, SLC39A6, CATSPERE, MIR5047, CCDC59, CACTIN-AS1, MCTS2, CCNJL, LOC439994, CTDP1, NAGPA-AS1, KLC2, SNORD88B, LINC00641, ABCC4, STARD4, TYK2, LOC642846, HECTD4,
SNORD15B, NDST2, STAG3L3, MIR4722, DENND4B, ZDHHC16, SEC31B, ZNG1A, SCART1, MGC27345, SNORD48, TBL1X, CPLANE1, DDX55, PPP4R1L, CASTOR3P, PAPSS2, ZNF655, SPNS1, PNPLA6, SEMA6C, MT-TL2, TMEM225B, IRS1, RNF40,
NR1D1, MST1P2, C11orf24, RHBDD1, OSBPL8, ACIN1, SLC12A7, SCARNA16, STRADA, GPM6B, R3HDM2, MRPL43, PILRB, CIRBP, EDRF1, TUBGCP6, PLK3, PIGH, SNORD110, GUSBP11, LOC143188, COX8A, ENTPD7, NDUFV1, SNORD29,
NUP50-DT, FBXL15, ZNF236, ITGB1BP2, PLPP1, DIMT1, EYS, CACTIN, CLDN15, FAM193B, FKBP11, IFNGR2, METAP1D, TUFM, TRAF1, ZNF598, CPSF1, PINX1, SNORD45B, ATAD1, YJU2B, LARP1, MFSD12, PPFIA4, HIC2,
SH2B2, ORAI2, BBIP1, HNRNPDL, LOC100133331, CSNK2A1, TM9SF3, MCOLN1, SLC15A4, FCGRT, CAMTA2, CHMP2A, NPPA, MIR25, ACTR1A, TNK2, CFAP119, DRP2, SNORD14E, COL5A2, JMJD6, TUT1, DDN, RLIG1
